GO term: corticotropin-releasing hormone binding
Species: Xenopus laevis
Database: Gene Ontology annotations
Description: Binding to corticotropin-releasing hormone, a polypeptide hormone involved in the stress response. It is released by the hypothalamus and stimulates the release of corticotropin by the anterior pituitary gland.
Identifier: GO:0051424
Synonyms: corticoliberin binding; corticotropin-releasing factor binding; CRF binding; CRH binding
Parent terms: is a peptide hormone binding
Aspect: molecular function
Evidence codes: IEA electronic annotation

Genes annotated directly (2):
- crhbp.S (corticotropin releasing hormone binding protein S homeolog): enables, IEA
- crhbp.L (corticotropin releasing hormone binding protein L homeolog): enables, IEA
